Relations of Homo sapiens MAP7D2 in MSigDB transcription factor motif sets, through Pathway Commons

MAP7D2 has its expression controlled by HOXA4; NRF1.